MELK
Homo sapiens, Harmonizome dataset PhosphoSitePlus Substrates of Kinases

maternal embryonic leucine zipper kinase.  (NCBI Entrez Gene Database, 9833)

Link: http://www.ncbi.nlm.nih.gov/gene/9833
Set type: kinase
Association: substrate-kinase associations from low-throughput or high-throughput phosphoproteomics data
Measurement: association by data aggregation

Genes (9):
- PDPK1 (3-phosphoinositide dependent protein kinase 1)
- CDC25B (cell division cycle 25B)
- TP53 (tumor protein p53)
- SMAD4 (SMAD family member 4)
- SMAD7 (SMAD family member 7)
- SMAD2 (SMAD family member 2)
- MELK (maternal embryonic leucine zipper kinase)
- SMAD3 (SMAD family member 3)
- MAP3K5 (mitogen-activated protein kinase kinase kinase 5)
